# rRNA processing

Organism: Homo sapiens
Source: miEAA, miRPathDB Reactome mature

microRNAs (29):
- hsa-miR-4477a
- hsa-miR-760
- hsa-miR-149-5p
- hsa-miR-31-5p
- hsa-miR-615-3p
- hsa-let-7e-5p
- hsa-miR-4433a-5p
- hsa-miR-744-5p
- hsa-miR-331-3p
- hsa-miR-450a-5p
- hsa-let-7a-5p
- hsa-miR-652-3p
- hsa-let-7b-5p
- hsa-miR-296-3p
- hsa-miR-16-5p
- hsa-miR-766-3p
- hsa-miR-4474-5p
- hsa-miR-99a-5p
- hsa-miR-186-5p
- hsa-let-7c-5p
- hsa-miR-484
- hsa-miR-585-3p
- hsa-miR-1250-5p
- hsa-miR-92a-3p
- hsa-miR-423-3p
- hsa-miR-100-5p
- hsa-miR-193b-3p
- hsa-miR-1180-3p
- hsa-miR-324-3p
